# ENDOMORPHIN 2

Organism: Homo sapiens
Source: Probes & Drugs

Targets (4):
- OPRD1 (opioid receptor delta 1): biochemical pActivity 5.22; cellular pActivity 5.19
- OPRK1 (opioid receptor kappa 1): biochemical pActivity 5.28; cellular pActivity 5.95
- OPRM1 (opioid receptor mu 1): agonist; biochemical pActivity 8.48; cellular pActivity 7.93
- TACR1 (tachykinin receptor 1): biochemical pActivity 8.06
